# cone-rod dystrophy 6

Organism: Xenopus laevis
Source: Alliance of Genome Resources disease annotations
Evidence codes: IEA electronic annotation

A cone-rod dystrophy that has material basis in heterozygous mutation in the GUCY2D gene on chromosome 17p13.1.

Associated genes (2):
- gucy2d.L (guanylate cyclase 2D, membrane (retina-specific) L homeolog): implicated via orthology, IEA based on GUCY2D (Hsa)
- gucy2d.S (guanylate cyclase 2D, membrane (retina-specific) S homeolog): implicated via orthology, IEA based on GUCY2D (Hsa)

Identifier: DOID:0111011
Synonyms: Cone degeneration, autosomal dominant progressive; CORD6; RCD2; retinal cone dystrophy 2
Parent terms: is a cone-rod dystrophy; is a retinitis pigmentosa
